Gene set: irsp53
Species: Homo sapiens
Database: Harmonizome dataset GeneRIF Biological Term Annotations
Set type: biological term
Association: gene-biological term associations from literature-supported statements describing functions of genes
Measurement: association by literature curation

Genes (14):
- AKT1 (AKT serine/threonine kinase 1)
- BAIAP2 (BAR/IMD domain containing adaptor protein 2)
- CDC42 (cell division cycle 42)
- DIAPH1 (diaphanous related formin 1)
- EPS8 (EGFR pathway substrate 8, signaling adaptor)
- LIN7B (lin-7 cell polarity scaffold B)
- NCKIPSD (NCK interacting protein with SH3 domain)
- PPP1R9B (protein phosphatase 1 regulatory subunit 9B)
- TIAM1 (TIAM Rac1 associated GEF 1)
- VASP (vasodilator stimulated phosphoprotein)
- WASF1 (WASP family member 1)
- WASF2 (WASP family member 2)
- WASL (WASP like actin nucleation promoting factor)
- YWHAQ (tyrosine 3-monooxygenase/tryptophan 5-monooxygenase activation protein theta)
